Phenotype: Adrenocorticotropic hormone deficiency
Species: Homo sapiens
Database: Human Phenotype Ontology gene annotations
Description: A reduced ability to secrete adrenocorticotropic hormone (ACTH), a hormone that stimulates the adrenal cortex to secrete of glucocorticoids such as cortisol.
Identifier: HP:0011748
Synonyms: ACTH deficiency; Corticotropin deficiency
Parent terms: is a Anterior hypopituitarism

Genes with this phenotype in their diseases (17):
- PRKAR1A (protein kinase cAMP-dependent type I regulatory subunit alpha): Carney complex, type 1 (OMIM:160980, 1/1); Adrenocortical carcinoma (ORPHA:1501, frequent)
- ARNT2 (aryl hydrocarbon receptor nuclear translocator 2): Webb-Dattani syndrome (OMIM:615926, 4/5)
- CDH23 (cadherin related 23): TSH-secreting pituitary adenoma (ORPHA:91347, frequent); Prolactinoma (ORPHA:2965, frequent)
- TERT (telomerase reverse transcriptase): Adrenocortical carcinoma (ORPHA:1501, frequent)
- GLI3 (GLI family zinc finger 3): Pallister-Hall syndrome (ORPHA:672, frequent)
- GLI2 (GLI family zinc finger 2): postaxial polydactyly-anterior pituitary anomalies-facial dysmorphism syndrome (OMIM:615849, 3/3)
- ZNRF3 (zinc and ring finger 3): Adrenocortical carcinoma (ORPHA:1501, frequent)
- MEN1 (menin 1): Prolactinoma (ORPHA:2965, frequent)
- POU3F4 (POU class 3 homeobox 4): Xq21 microdeletion syndrome (ORPHA:1435)
- POMC (proopiomelanocortin): obesity due to pro-opiomelanocortin deficiency (OMIM:609734, 2/2)
- CDKN2A (cyclin dependent kinase inhibitor 2A): Adrenocortical carcinoma (ORPHA:1501, frequent)
- ZRSR2 (zinc finger CCCH-type, RNA binding motif and serine/arginine rich 2): orofaciodigital syndrome 21 (OMIM:301132, 3/7)
- TBX19 (T-box transcription factor 19): congenital isolated adrenocorticotropic hormone deficiency (OMIM:201400)
- TP53 (tumor protein p53): Adrenocortical carcinoma (ORPHA:1501, frequent)
- LHX3 (LIM homeobox 3): Non-acquired combined pituitary hormone deficiency-sensorineural hearing loss-spine abnormalities syndrome (ORPHA:231720, occasional)
- AIP (AHR interacting HSP90 co-chaperone): Prolactinoma (ORPHA:2965, frequent)
- CTNNB1 (catenin beta 1): Adrenocortical carcinoma (ORPHA:1501, frequent)
